TLK1 (tousled like kinase 1)
Homo sapiens, KEA3, BioGRID 2021 library

Content: binding partners from BioGRID

Interacting proteins (45):
ACTC1 ASF1A ASF1B AURKA AURKB BATF3 BEND7 CHEK1 CUL4A DPPA4 DYNLL1 DYNLL2 ELAVL1 FASN GPRASP3 H3C1 HLF HNRNPL INPP1 LHX2 LUZP4 MBP NBN NFATC2 PAX6
PINX1 PPP1CB PTPN11 RAD9A RELCH SPATA1 TFCP2 TLK1 TLK2 TP53BP1 TPM3 UBE3C UHRF2 XPO7 YAF2 YWHAE ZNF655 ZNF773 ZNF829 ZSCAN22
